Candidatus Jettenia caeni: curated Gene Ontology annotations
Source: UniProt-GOA
Evidence codes: IDA direct assay

anaerobic respiration, using ammonium as electron donor (biological process, GO:0019331)
- hzoB (Hydrazine-oxidizing enzyme): involved in, IDA PMID:17172456
